Organism: Homo sapiens
Source: MSigDB 2026.2.Hs, positional gene sets

Members (45):
- GABRA1-AS1 (GABRA1 antisense RNA 1)
- FBLL1 (fibrillarin like rRNA 2'-O-methyltransferase 1)
- RPL7P20 (ribosomal protein L7 pseudogene 20)
- ARL2BPP5 (ARF like GTPase 2 binding protein pseudogene 5)
- RPL10P9 (ribosomal protein L10 pseudogene 9)
- LINC02159 (long independently transcribed non-coding RNA 2159)
- TENM2-AS3 (TENM2 antisense RNA 3)
- RN7SKP60 (RN7SK pseudogene 60)
- SLIT3-AS2 (SLIT3 antisense RNA 2)
- LINC03000 (long independently transcribed non-coding RNA 3000)
- WWC1-AS1 (WWC1 antisense RNA 1)
- LSM1P2 (LSM1 pseudogene 2)
- HMMR (hyaluronan mediated motility receptor)
- TENM2-AS1 (TENM2 antisense RNA 1)
- LINC01947 (long independently transcribed non-coding RNA 1947)
- RNU6-209P (RNA, U6 small nuclear 209, pseudogene)
- MRPL57P6 (mitochondrial ribosomal protein L57 pseudogene 6)
- LINC01202 (long independently transcribed non-coding RNA 1202)
- ENSG00000253469
- PANK3 (pantothenate kinase 3)
- MIR103A1 (microRNA 103a-1)
- SLC2A3P1 (solute carrier family 2 member 3 pseudogene 1)
- MIR218-2 (microRNA 218-2)
- LINC01938 (long independently transcribed non-coding RNA 1938)
- TENM2 (teneurin transmembrane protein 2)
- TENM2-AS4 (TENM2 antisense RNA 4)
- RNU6-168P (RNA, U6 small nuclear 168, pseudogene)
- ATP10B (ATPase phospholipid transporting 10B (putative))
- WWC1 (WW and C2 domain containing 1)
- NUDCD2 (NudC domain containing 2)
- GABRA6-AS1 (GABRA6 antisense RNA 1)
- RARS1 (arginyl-tRNA synthetase 1)
- MAT2B (methionine adenosyltransferase 2 non-catalytic beta subunit)
- GABRA6 (gamma-aminobutyric acid type A receptor subunit alpha6)
- LINC02143 (long independently transcribed non-coding RNA 2143)
- GLRXP3 (glutaredoxin pseudogene 3)
- CCNG1 (cyclin G1)
- HMMR-AS1 (HMMR antisense RNA 1)
- GABRB2 (gamma-aminobutyric acid type A receptor subunit beta2)
- MIR103B1 (microRNA 103b-1)
- RPL21P59 (ribosomal protein L21 pseudogene 59)
- GABRG2 (gamma-aminobutyric acid type A receptor subunit gamma2)
- RPLP0P9 (ribosomal protein lateral stalk subunit P0 pseudogene 9)
- RNU6-164P (RNA, U6 small nuclear 164, pseudogene)
- GABRA1 (gamma-aminobutyric acid type A receptor subunit alpha1)

Gene list: chr5q34
Ensembl 116 genes in cytogenetic band chr5q34
Exact source: Ensembl 116 human gene annotation on the GRCh38.p14 reference chromosomes only.
